Kidney-L3-Afferent / Efferent Arteriole Endothelial
Homo sapiens, Enrichr library Azimuth 2023

Set type: marker genes of a cell type
Resource: https://azimuth.hubmapconsortium.org/

Genes (9):
CCDC3, CDH13, CHRM3, CD34, ADAMTS6, GFOD1, PALMD, ADGRL4, TEK
